SOX21 (SRY-box transcription factor 21)
Homo sapiens, ChEA3 tissue library, lymphatic

Content: genes co-expressed with the factor in samples of this tissue

Co-expressed genes (300):
ITPKA, AC112229.1, MAFK, RP11-704M14.2, TCN1, RP11-290P14.2, ARL14, MTND4P20, CLDN9, DIP2C-AS1, SLC26A9, KCNJ16, SLC6A3, CYP2AB1P, IGFALS, ANO8, ONECUT3, FST, NAT2, AKR7L, MYRF, HHATL, WFIKKN1, ANKRD53, CYP2C9,
INHA, INSL4, RASD1, POU5F1, CFAP144P1, UGT1A10, FOXQ1, FTH1P19, DRC8, HSF4, GRB14, DNAAF1, IRX3, HSD17B2, MUC5AC, GARIN1A, TFF1, FBXL21P, CRYBB2, PIERCE1, RP11-927P21.4, CTD-2108O9.4, CYP2C8, EPS8L3, GHRHR,
SLC25A18, UCN, RAB40C, NOXA1, CDH17, RP11-1223D19.6, KNDC1, RP11-5A19.5, CALML6, S100P, TMEM184A, DRC4, OPN3, CTD-3030D20.1, CA9, SLC12A7, ANKRD24, TM4SF4, LRRC26, CREB3L1, OAT, AKR7A3, CRYBB3, RP11-375N15.1, CATSPERB,
HSD17B3, RP11-400G3.5, AC145212.1, KIFC3, NOL3, NKX2-8, MATN4, RP11-456N14.6, CDA, RP11-758I14.3, PDGFA, SNORC, AC013268.3, AC007881.4, AASS, ERLN, PRSS50, BDKRB1, FAM90A25P, GRAMD4, RP11-70K10.2, GPT2, SLC7A2, ARSL, SHC2,
MICALL2, SPIRE2, RP3-431P23.2, SDCBP2, KYAT1, NRBP2, FBXO39, NPAS2, DPM3, PCSK4, RP11-278L15.6, SOHLH2, MUC5B, NME4, CCNO, PRLH, IDUA, GNPTG, LOC102724560, VPS9D1, EME2, NPY6RP, ELFN1, CLDN5, TNFRSF12A,
RPS6KA2, DECR2, F10, RP1-196A12.1, KRT7, PPP1R26, VSIG1, DOK4, AC018641.7, CRACR2B, PRR22, P4HA3, TSNAXIP1, RP4-597N16.1, KCNG2, MOGAT1, MATCAP1, ACSS3, ENOSF1, IER5L, AC145212.2, ZC3H12A, RPS6KL1, CACNA1H, SMUG1P1,
QTRT1, MT1P1, NPIPA7, SLC17A9, ZDHHC11, COL4A5, PIGQ, ENTPD8, GPR153, ASPHD1, VXN, AC018638.1, DACT2, ANKS3, TBC1D3K, STX10, ALDH18A1, CTC-575D19.1, FASN, PAK3, MTND3P9, RP13-347D8.1, FOXJ1, NAGS, RP13-644M16.3,
GARIN1B, CTNS, MT1X, SLC9A3, DVL1, ACTMAP, UNC5D, GTPBP3, MTMR9LP, BTBD16, COX5BP2, MTND4P19, PAM16, SPOUT1, HSBP1L1, LAD1, RAB17, PCDHGC3, PRKACA, UBALD1, ATP1B1, SERHL2, RNF151, TRAF7, SCX,
CBARP, CYTH2, CAPN14, RHBDF1, FLT4, CITED4, TACC2, ADSS1, FCHO1, RP11-321C24.4, ABHD8, RELN, QRICH2, GS1-304P7.1, SLC5A4, CEBPB, RP11-861L17.2, DHX34, MUC13, TMEM150A, IQCE, MCRIP2, KRTCAP2, HSD11B1L, PAEP,
ZNF703, FBXL8, MMRN1, RAB11FIP3, GCKR, ERFE, LRRC71, RTL8A, ANKRD13C-DT, CRISP2, RP5-966M1.6, TRMT112P3, SLC45A1, CAPN15, MMP15, DAPK3, RP11-43P8.2, BCAN, ATP5F1D, TNS4, GUCA2B, AC132008.1, PEX6, SLC25A23, AC104650.1,
CEACAM19, DEFB1, HHIPL2, UGT1A8, CYP2AC1P, MROH6, CA5A, KAAG1, GS1-21A4.2, SNRPBP1, AC008264.4, MTCO3P5, PCYT2, ZNF205, KLHL29, ZNF579, ATOH7, FABP6, RP11-179D22.1, C3orf36, TGIF1, UNGP3, IFT43, CTB-96E2.2, BCRP8,
SPTBN5, CHST8, TIE1, OR10J6P, PIEZO2, GNAT3, ECI1, C10orf90, RP11-21G15.1, HEY1, TCIM, EFNA5, ANGPTL4, PRELID2P1, LPIN3, LIPM, HPN, KCNIP1, ENTPD6, MOCOS, AFMID, RPL12P24, NAGPA, AGT, SHROOM1
